# regulation of skeletal muscle contraction by modulation of calcium ion sensitivity of myofibril

Organism: Mus musculus
Source: Gene Ontology annotations
Aspect: biological process
Evidence codes: IEA electronic annotation; ISO sequence orthology

Any process that modulates the frequency, rate or extent of skeletal muscle contraction by changing calcium ion binding affinity of the myofibril.

Genes annotated directly (1):
- Prkd1 (protein kinase D1): involved in, ISO; IEA

Identifier: GO:0014723
Synonyms: regulation of calcium ion sensitivity of myofibril involved in skeletal muscle contraction
Parent terms: is a regulation of skeletal muscle contraction by calcium ion signaling
